# regulation of postsynaptic membrane potential

Organism: Rattus norvegicus
Source: Gene Ontology annotations
Aspect: biological process
Evidence codes: IDA direct assay; IEA electronic annotation; ISO sequence orthology

Any process that modulates the potential difference across a post-synaptic membrane.

Genes annotated directly (5):
- Adcyap1 (adenylate cyclase activating polypeptide 1): involved in, IDA PMID:18727050
- Cdk5 (cyclin-dependent kinase 5): acts upstream of or within, ISO
- Fgf14 (fibroblast growth factor 14): acts upstream of or within, IDA PMID:23831029
- Grin2a (glutamate ionotropic receptor NMDA type subunit 2A): acts upstream of or within, ISO
- Grin2b (glutamate ionotropic receptor NMDA type subunit 2B): acts upstream of or within, ISO

Genes annotated directly: involved in, IEA; ISO (5):
- Ano6 (anoctamin 6)
- Chrm1 (cholinergic receptor, muscarinic 1)
- Hcn1 (hyperpolarization-activated cyclic nucleotide-gated potassium channel 1)
- Kcnt1 (potassium sodium-activated channel subfamily T member 1)
- Rgs7bp (regulator of G-protein signaling 7 binding protein)

Genes annotated directly: involved in, IEA (47):
Chrna1, Chrna10, Chrna2, Chrna5, Chrna6, Chrna9, Chrnb1, Chrnb2, Chrnb3, Chrnb4, Chrnd, Chrne, Chrng, Gabra1, Gabra2, Gabra3, Gabra4, Gabra5, Gabra6, Gabrb1, Gabrb2, Gabrd, Gabre, Gabrg1, Gabrg2,
Gabrg3, Gabrr2, Glra2, Glrb, Gria1, Gria2, Gria3, Gria4, Grid1, Grik3, Grik4, Grin1, Grin3a, Grin3b, Grm1, Grm5, Kcna1, Kcna2, Kcnc4, Kcnd2, Kcnk1, Lrrc15

Genes annotated directly: involved in, ISO (4):
- Rgs7 (regulator of G-protein signaling 7)
- Dpp6 (dipeptidyl peptidase like 6)
- Nos1 (nitric oxide synthase 1)
- Nr3c2 (nuclear receptor subfamily 3, group C, member 2)

Complexes and other annotated entities (7):
- Neuronal nicotinic acetylcholine receptor complex, alpha7: involved in, IEA
- Neuronal nicotinic acetylcholine receptor complex, alpha9: involved in, IEA
- Neuronal nicotinic acetylcholine receptor complex, alpha9-alpha10: involved in, IEA
- Neuronal nicotinic acetylcholine receptor complex, alpha3-alpha6-beta2-beta3: involved in, IEA
- Neuronal nicotinic acetylcholine receptor complex, alpha7-beta2: involved in, IEA
- Neuronal nicotinic acetylcholine receptor complex, alpha3-beta4: involved in, IEA
- Muscle-type nicotinic acetylcholine receptor complex, alpha1-beta1-delta-gamma: involved in, IEA

Further genes annotated to more specific terms (56):
Gabrb3, P2rx2, P2rx3, Fmr1, Slc1a7, Npas4, Adora2a, Slc29a1, Oprm1, P2rx4, Rab3gap1, Snca, Nlgn3, Grin2d, Cntnap2, Glra1, Grik2, Chrna3, Atxn1, Grid2, Met, Trpv1, P2rx7, Insyn1, Slc17a7,
Ghrl, Ppp3ca, Chrna4, Glra4, Grik5, Mpp2, P2rx1, Lrrk2, Glra3, Dgki, Insyn2a, Adrb1, Ckap5, P2rx6, Bdnf, Mef2c, Adora1, Sez6, Grik1, Cx3cl1, Mecp2, P2rx5, Npff, Chrna7, Adrb2,
Ppp1r9a, Grin2c, Drd4, Begain, Syt1, Hcrt

Identifier: GO:0060078
Synonyms: regulation of post-synaptic membrane potential
Parent terms: is a regulation of membrane potential
Child terms with annotated genes: excitatory postsynaptic potential (70); inhibitory postsynaptic potential (15)
